microRNA set: GDP-fucose transmembrane transporter activity (GO:0005457)
Species: Mus musculus
Database: miEAA, GO Annotations indirect mature

microRNAs (30):
- mmu-miR-24-3p
- mmu-miR-710
- mmu-miR-3089-5p
- mmu-miR-26b-5p
- mmu-miR-743b-3p
- mmu-miR-1843b-5p
- mmu-miR-468-3p
- mmu-miR-1264-3p
- mmu-miR-466l-3p
- mmu-miR-1955-5p
- mmu-miR-374b-5p
- mmu-miR-5114
- mmu-miR-324-3p
- mmu-miR-1195
- mmu-miR-5133
- mmu-miR-466c-3p
- mmu-miR-26a-5p
- mmu-miR-1194
- mmu-miR-743a-3p
- mmu-miR-466p-3p
- mmu-miR-546
- mmu-miR-99a-5p
- mmu-miR-100-5p
- mmu-miR-99b-5p
- mmu-miR-3106-5p
- mmu-miR-3471
- mmu-miR-466b-3p
- mmu-miR-125b-2-3p
- mmu-miR-3475-3p
- mmu-miR-369-3p
